Disease: fibrodysplasia ossificans progressiva
Species: Caenorhabditis elegans
Database: Alliance of Genome Resources disease annotations
Description: A connective tissue disease that is characterized by progressive ossification of skeletal muscle, fascia, tendons, and ligaments and has material basis in heterozygous mutation in the ACVR1 gene.
Identifier: DOID:13374
Synonyms: ACVR1-RELATED CONDITION; FOP; myositis ossificans progressiva; progressive myositis ossificans; progressive ossifying myositis; stone man syndrome
Parent terms: is a autosomal dominant disease; is a connective tissue disease
Evidence codes: IEA electronic annotation

Associated genes (3):
- sma-6 (Serine/threonine-protein kinase receptor sma-6): implicated via orthology, IEA based on ACVR1 (Hsa), Acvr1 (Mmu), sax (Dme)
- tig-2 (TGF-beta family profile domain-containing protein): implicated via orthology, IEA based on gbb (Dme)
- dbl-1 (Protein dbl-1): implicated via orthology, IEA based on Bmp4 (Mmu)
